Relations of Homo sapiens C1QTNF9B in curated interaction databases, through Pathway Commons

C1QTNF9B interacts with ADGRG1 (BioGRID) [PMID 33961781]; ADIPOQ (IntAct) [PMID 19666007]; C1QL4 (BioGRID) [PMID 33961781]; C1QTNF9 (IntAct/BioGRID) [PMID 19666007, 26186194, 28514442, 33961781]; CDC6 (BioGRID) [PMID 33961781]; CEMIP2 (BioGRID) [PMID 33961781]; CNTNAP3 (BioGRID) [PMID 33961781]; COL12A1 (BioGRID) [PMID 33961781]; COL14A1 (BioGRID) [PMID 33961781]; COL18A1 (BioGRID) [PMID 33961781]; COL2A1 (BioGRID) [PMID 33961781]; COL6A1 (BioGRID) [PMID 33961781]; COL6A2 (BioGRID) [PMID 33961781]; COLGALT1 (BioGRID) [PMID 33961781]; COLGALT2 (BioGRID) [PMID 33961781]; CRTAP (BioGRID) [PMID 33961781]; CSPG4 (BioGRID) [PMID 33961781]; CTSF (BioGRID) [PMID 33961781]; DDX19B (BioGRID) [PMID 33961781]; ERF (BioGRID) [PMID 33961781]; ERFE (BioGRID) [PMID 33961781]; FDXR (BioGRID) [PMID 33961781]; FGFR1 (BioGRID) [PMID 33961781]; GAS6 (BioGRID) [PMID 33961781]; GDF11 (BioGRID) [PMID 33961781].
C1QTNF9B interacts with GUSB (BioGRID) [PMID 33961781]; IDUA (BioGRID) [PMID 33961781]; INHBE (BioGRID) [PMID 33961781]; IRAK1 (BioGRID) [PMID 33961781]; MAN2A2 (BioGRID) [PMID 33961781]; MAN2B2 (BioGRID) [PMID 33961781]; METAP2 (BioGRID) [PMID 33961781]; MRC2 (BioGRID) [PMID 33961781]; OAF (BioGRID) [PMID 33961781]; P3H1 (BioGRID) [PMID 33961781]; P3H3 (BioGRID) [PMID 33961781]; P3H4 (BioGRID) [PMID 33961781]; PC (BioGRID) [PMID 33961781]; PCSK6 (BioGRID) [PMID 33961781]; PLOD2 (BioGRID) [PMID 33961781]; PLOD3 (BioGRID) [PMID 33961781]; PLXNA1 (BioGRID) [PMID 33961781]; POGLUT2 (BioGRID) [PMID 33961781]; RTCA (BioGRID) [PMID 33961781]; SCARA3 (BioGRID) [PMID 33961781]; SERPINE2 (BioGRID) [PMID 33961781]; SIL1 (BioGRID) [PMID 33961781]; SRC (BioGRID) [PMID 33961781]; TMEM132A (BioGRID) [PMID 33961781]; TUBB8 (BioGRID) [PMID 33961781].
C1QTNF9B interacts with UBE3D (BioGRID) [PMID 33961781].